Organism: Homo sapiens
Source: Harmonizome dataset GO Biological Process Annotations 2015
Set type: biological process

Genes (223):
RGCC, SIX3, PSMD8, PSMF1, MAD2L2, NSMCE2, GTSE1, CCNB3, PSMD4, ANAPC4, ERCC3, CDC6, RPS27A, UBE2E1, PSMD1, CHEK2, CDC7, CENPE, PSMD12, SOX11, TPR, CDC5L, CDC20, PKIA, SIN3A,
PLK5, RNASEH2B, HUS1, ANKRD17, PSMB5, MTBP, XPC, CDK2, DBF4B, CASP2, ANAPC11, EZH2, TJP3, PID1, FHL1, PSMA2, CRADD, LSM11, DACT1, PSMD6, SMARCA4, PSMB8, TP53, CENPF, PLCB1,
RB1, TEX14, PSMA7, FBXO31, ID2, CDC45, PSMB3, BRD7, WNT10B, PSMD5, SLFN11, KCNH5, PHOX2B, UBE2E2, ANAPC2, JADE1, CDKN1B, OVOL1, STXBP4, SENP2, ANAPC7, PSMD11, TRIAP1, FBXW7, RCC2,
BID, KCNA5, TICRR, HUS1B, USP47, PSMA5, MACROH2A1, GIGYF2, GPR15LG, PPP1R1C, AIF1, UBE2C, ESPL1, CTDSP2, MUC1, RAD51B, PSMC2, MDM2, INO80, E2F7, CDK4, CHEK1, ECD, CDC23, RPA2,
CTDSPL, ERCC2, SUSD2, ATP2B4, CYP1A1, NEK10, PSMD2, PIDD1, PSMD7, PSMG2, ZNF207, FBXO7, CCND1, CUL4B, PSMB7, PTEN, CSNK2A2, PSMB6, PSMB10, KIF14, KANK2, MOS, ZNF655, CDC27, PSME3,
UBE2D1, CDC16, CDC26, CTC1, PRPF19, SOX4, CUL4A, DDX3X, PSMC3, USP44, BUB1, RFWD3, PSME2, PSMA4, LSM10, PSMD14, PSMA8, PSME1, PSMB4, BRD4, ZNF16, BUB3, APC, APEX1, PDPN,
DLGAP5, UBC, STIL, PSMA6, SMC5, CDKN2B, PSMD3, PRMT2, ANAPC5, CAMK2D, PSMC5, RAD51C, PSMD9, CCNA2, ATM, CUL3, PBX1, FBXO5, PSME4, PTPN6, TMOD3, TP73, GML, PSMB11, CDK10,
BCL2, MAD1L1, RAB11A, NEK6, HACD1, CTDSP1, PSMA3, MAD2L1, PLRG1, COP1, ANXA1, E2F1, RPS27L, KLHL22, PSMC1, STRA8, TTK, PSMB2, DDB1, PLK1, CSNK2A1, PSMC4, PRKDC, VPS4B, APP,
BUB1B, CDKN1A, CCNA1, PSMC6, PSMB1, UBB, CLSPN, MYO16, UBA52, ANAPC1, PSMA1, NACC2, PML, PKD2, PSMB9, ANAPC10, MEPCE, CDC73, PSMD10, HASPIN, TP63, PSMD13, NAE1

Gene set: regulation of cell cycle phase transition
Any process that modulates the frequency, rate or extent of cell cycle phase transition. (Gene Ontology, GO_1901987)
Link: http://amigo.geneontology.org/amigo/term/GO:1901987
